Phenotype: chromosome organization involved in meiotic cell cycle
Species: Danio rerio
Database: ZFIN single-gene phenotypes, by affected structure or process
Description: A process of chromosome organization that is involved in a meiotic cell cycle.
Identifier: GO:0070192
Synonyms: chromosome organisation involved in meiosis; meiotic chromosome organization
Parent terms: is a chromosome organization; is a meiotic cell cycle process
Child terms with annotated genes: homologous chromosome pairing at meiosis (1); meiotic sister chromatid segregation (1)
Aspect: biological process

Genes whose perturbation gives this phenotype (1):
- spo11 (SPO11 initiator of meiotic double stranded breaks): (process quality) spo11<uc73/uc73> (AB) ZDB-PUB-190118-6

Further genes annotated to more specific terms (2):
- birc5b (baculoviral IAP repeat containing 5b)
- mlh1 (mutL homolog 1, colon cancer, nonpolyposis type 2 (E. coli))
